naporafenib
Homo sapiens, Probes & Drugs

Targets (6):
- DDR1 (discoidin domain receptor tyrosine kinase 1): inhibitor; biochemical pActivity 8.74
- RAF1 (Raf-1 proto-oncogene, serine/threonine kinase): inhibitor; biochemical pActivity 8.44; cellular pActivity 8.14
- ARAF (A-Raf proto-oncogene, serine/threonine kinase): biochemical pActivity 6.38
- PDGFRB (platelet derived growth factor receptor beta): inhibitor; biochemical pActivity 7.85
- BRAF (B-Raf proto-oncogene, serine/threonine kinase): inhibitor; biochemical pActivity 8.89; cellular pActivity 7.11
- DDR2 (discoidin domain receptor tyrosine kinase 2): inhibitor; biochemical pActivity 8.0
